# Limb Deformities, Congenital

Organism: Homo sapiens
Source: DisGeNET, all sources
Class: Congenital Abnormality

Score 0.3 or more (17):
HOXD13, TP63, TBX3, SALL1, CACNA1C, CHUK, COL11A2, HAPLN1, FGFR2, HOXA11, HOXD11, HOXD12, IRF6, TGFB2, GPC6, SALL4, MIR17HG

Score 0.1 to 0.3 (1):
- BMP4 (bone morphogenetic protein 4)

Score below 0.1, mostly text-mined (40):
RPE65 TBX5 UVRAG CKAP4 WNT7A GDF5 BHLHA9 LMBR1 GLI3 MSX2 PITX1 ZSWIM6 BMPR1B CD6 CRK NKX2-5 DHCR7 DLX6 EVC FBLN1 FGFR4 HOXA13 HOXC@ HOXD@ HOXD10
HTC2 LRP4 PCSK5 TWIST1 YWHAE ZFP37 S1PR2 HAND2 EIF4A3 CHSY1 NIPBL CHST11 KIF16B MACROD2 SHFM3

UMLS: C0206762
